# medium-chain fatty acyl-CoA dehydrogenase activity

Organism: Caenorhabditis elegans
Source: Gene Ontology annotations
Aspect: molecular function
Evidence codes: IBA biological aspect of ancestor; IEA electronic annotation

Catalysis of the reaction: a medium-chain 2,3-saturated fatty acyl-CoA + H+ + oxidized [electron-transfer flavoprotein] = a medium-chain trans-(2E)-enoyl-CoA + reduced [electron-transfer flavoprotein]. A medium-chain fatty acid has an aliphatic tail containing 6 to 12 carbons.

Genes annotated directly (3):
- acdh-10 (putative medium-chain specific acyl-CoA dehydrogenase 10, mitochondrial): enables, IEA; IBA
- acdh-7 (Medium-chain specific acyl-CoA dehydrogenase, mitochondrial): enables, IEA; IBA
- acdh-8 (medium-chain acyl-CoA dehydrogenase): enables, IEA; IBA

Identifier: GO:0070991
Synonyms: MCAD activity
Parent terms: is a acyl-CoA dehydrogenase activity
